Organism: Homo sapiens
Source: Enrichr library Rummagene kinases
Set type: gene sets mined from supplementary tables of open-access papers
Resource: https://rummagene.com/

Genes (20):
- APOB (apolipoprotein B)
- AR (androgen receptor)
- BCL2L1 (BCL2 like 1)
- CD302 (CD302 molecule)
- GPC1 (glypican 1)
- GPRC5C (G protein-coupled receptor class C group 5 member C)
- IGF2BP3 (insulin like growth factor 2 mRNA binding protein 3)
- IL33R (interleukin 33 receptor)
- IL6 (interleukin 6)
- KIT (KIT proto-oncogene, receptor tyrosine kinase)
- LARP6 (La ribonucleoprotein 6, translational regulator)
- MAF (MAF bZIP transcription factor)
- MET (MET proto-oncogene, receptor tyrosine kinase)
- MMP17 (matrix metallopeptidase 17)
- PDE3A (phosphodiesterase 3A)
- RAMP1 (receptor activity modifying protein 1)
- RBMS3 (RNA binding motif single stranded interacting protein 3)
- SLCO4C1 (solute carrier organic anion transporter family member 4C1)
- SMPDL3A (sphingomyelin phosphodiesterase acid like 3A)
- TCF4 (transcription factor 4)

Set: PMC6308911-mmc1.xlsx-ChEA IR IGH NGH-Unnamed 38 INSR
Study: PMC6308911
